Organism: Mus musculus
Source: Mouse Genome Informatics, Mammalian Phenotype annotations of single-gene genotypes

Genes whose perturbation gives this phenotype (1):
- Tuba1a (tubulin, alpha 1A): Tuba1a<em1Rstot>/Tuba1a<em1Rstot> PMID:31386652; Tuba1a<em2Rstot>/Tuba1a<em2Rstot> PMID:31386652

Phenotype: increased cortical ventricular zone thickness
increase in the depth or width of the cortical ventricular zone
Identifier: MP:0014557
Synonyms: increased VZ thickness; thick cortical ventricular zone
Parent terms: is a abnormal cortical ventricular zone thickness
